Organism: Homo sapiens
Source: Harmonizome dataset InterPro Predicted Protein Domain Annotations
Set type: protein domain
Association: protein-protein domain associations by sequence similarity to domain signatures
Measurement: association by computational motif search

Genes (12):
CASP1, CASP10, CASP12, CASP14, CASP2, CASP3, CASP4, CASP5, CASP6, CASP7, CASP8, CASP9

Gene list: Peptidase C14, caspase non-catalytic subunit p10
Link: https://www.ebi.ac.uk/interpro/entry/IPR002138
